Endothelial cell, Blood vessel, Melanoma
Mus musculus, CellMarker 2.0

Cell Ontology: CL:0000115
Papers: Tumor endothelial cell up-regulation of IDO1 is an immunosuppressive feed-back mechanism that reduces the response to CD52-stimulating immunotherapy. Oncoimmunology 2020 (PMID 32231867)
Tissue: Blood vessel
Condition: Melanoma

Marker genes (1):
- Pecam1 (platelet/endothelial cell adhesion molecule 1): experiment (PMID 32231867)
